Gene set: oligodendrocytic cell line
Species: Homo sapiens
Database: Harmonizome dataset TISSUES Text-mining Tissue Protein Expression Evidence Scores
Set type: tissue
Association: protein-tissue associations from automated text-mining of biomedical literature
Measurement: association by text-mining

Genes (47):
- MAL2 (mal, T cell differentiation protein 2)
- EPB41L2 (erythrocyte membrane protein band 4.1 like 2)
- ZNF185 (zinc finger protein 185 with LIM domain)
- RAB3C (RAB3C, member RAS oncogene family)
- MBP (myelin basic protein)
- NRG2 (neuregulin 2)
- GDI2 (GDP dissociation inhibitor 2)
- RAB3B (RAB3B, member RAS oncogene family)
- RAB11A (RAB11A, member RAS oncogene family)
- MAG (myelin associated glycoprotein)
- PDIA3 (protein disulfide isomerase family A member 3)
- DLG1 (discs large MAGUK scaffold protein 1)
- TNFRSF14 (TNF receptor superfamily member 14)
- RAB3A (RAB3A, member RAS oncogene family)
- NKX2-2 (NK2 homeobox 2)
- PMP22 (peripheral myelin protein 22)
- NECTIN1 (nectin cell adhesion molecule 1)
- GJB1 (gap junction protein beta 1)
- RAP2B (RAP2B, member of RAS oncogene family)
- RAB1B (RAB1B, member RAS oncogene family)
- SAR1A (secretion associated Ras related GTPase 1A)
- ARF3 (ARF GTPase 3)
- KCNA1 (potassium voltage-gated channel subfamily A member 1)
- ABCD3 (ATP binding cassette subfamily D member 3)
- CXCL5 (C-X-C motif chemokine ligand 5)
- EPB41 (erythrocyte membrane protein band 4.1)
- MOG (myelin oligodendrocyte glycoprotein)
- PI3 (peptidase inhibitor 3)
- ATIC (5-aminoimidazole-4-carboxamide ribonucleotide formyltransferase/IMP cyclohydrolase)
- GLI1 (GLI family zinc finger 1)
- EHHADH (enoyl-CoA hydratase and 3-hydroxyacyl CoA dehydrogenase)
- AGER (advanced glycosylation end-product specific receptor)
- ERBB4 (erb-b2 receptor tyrosine kinase 4)
- ANPEP (alanyl aminopeptidase, membrane)
- S100B (S100 calcium binding protein B)
- PLP1 (proteolipid protein 1)
- ABCD1 (ATP binding cassette subfamily D member 1)
- LGALS1 (galectin 1)
- FYN (FYN proto-oncogene, Src family tyrosine kinase)
- CDKN1B (cyclin dependent kinase inhibitor 1B)
- NOS2 (nitric oxide synthase 2)
- SHH (sonic hedgehog signaling molecule)
- CDKN1A (cyclin dependent kinase inhibitor 1A)
- TJP1 (tight junction protein 1)
- GDNF (glial cell derived neurotrophic factor)
- STAT1 (signal transducer and activator of transcription 1)
- NCAM1 (neural cell adhesion molecule 1)
